Organism: Macaca mulatta
Source: Gene Ontology annotations
Aspect: biological process
Evidence codes: IBA biological aspect of ancestor; IEA electronic annotation

Genes annotated directly (1):
- DAO (D-amino acid oxidase): involved in, IBA; IEA

GO term: D-alanine catabolic process
The chemical reactions and pathways resulting in the breakdown of D-alanine.
Identifier: GO:0055130
Synonyms: (2R)-2-aminopropanoic acid catabolic process
Parent terms: is a D-amino acid catabolic process
